Disease: periventricular nodular heterotopia 8
Species: Drosophila melanogaster
Database: Alliance of Genome Resources disease annotations
Description: A periventricular nodular heterotopia characterized by abnormal neuronal migration during brain development, resulting in delayed psychomotor development that has material basis in heterozygous mutation in the ARF1 gene on chromosome 1q42.
Identifier: DOID:0061245
Synonyms: ARF1-RELATED +A174:D174CONDITION; ARF1-RELATED DISORDER; PVNH8
Parent terms: is a periventricular nodular heterotopia; is a autosomal recessive disease
Evidence codes: IEA electronic annotation

Associated genes (1):
- Arf1 (ADP ribosylation factor 1): implicated via orthology, IEA based on ARF1 (Hsa)
